Factor: ZNF711 (ZFX family zinc finger ZNF711)
Species: Homo sapiens
Database: GTRD 20.06
Method: at least one ChIP-seq meta-cluster of the factor in the promoter, -1000 to +100 bp from the transcription start site

Bound genes (1896):
ENSG00000275646, ALG9, TNPO1, LOC105372480, RCCD1, AC012313.7, DICER1, SNRPB, SMG8, HSPA8, ENSG00000262099, ZFX-AS1, ZNF561-AS1, PSMB7, AC092171.4, IAH1, DUX4L18, HNRNPC, STMN3, ATG14, WDR82, PIDD1, COA6, CDH22, CDIP1,
SEC24B-AS1, TULP3, RAB7B, MICOS10-DT, EIF2AK4, YTHDC1, MAF1, TIGD6, STX17, CDC40, CFAP410, VPS54, PLEKHA8, MRPS18C, PSMG3-AS1, DGKE, CEP290, GPX7, ENSG00000246250, KIN, RUSF1-DT, ZNF639, CPSF1, ZC3HAV1L, HIRA,
HERPUD2-AS1, AC006115.1, HELQ, EEF1A1P23, ORC6, RBM12B-DT, SSU72-AS1, ENSG00000186301, DOCK7, ENSG00000264148, ZNF592, SUGCT, ENSG00000272645, STX16, PPP2R3C, NDST2, ANXA4, RITA1, DUS1L, JAK1, TCERG1, LEMD2, FBXO5, IFT56, ENSG00000186448,
LNPEP, TMEM101, ZBTB7A, RILPL1, RBM33, MIR191, KMT5B, SERP1, TNIP1, GABPA, UCHL5, TOP2B, SKA3, PLEKHJ1, UQCRFS1-DT, SLC39A9, CAPG, EPM2AIP1, TMED10, WDFY3-AS2, ACVR2A, UBE2V1, FASTKD2, RPL22, KPNA2,
RBBP6, SRRM2, HSPD1, NME1, LINC01441, EDC4, MIR4519, SKP1, PTPN21, CWC25, COPS2, TRERF1, BRD4, LRP11, OSTC, ERI3, SCYL1, RPL32P3, DYNLT2, CDC5L, HACD3, IREB2, TMPOP2, PPP2R5B, PROCA1,
SF3B2, NEU3, PCBP2, ENSG00000247199, CAND1, TCF25, ZNF112, MTCO3P12, KLHL20, TRDMT1, PDIA4, WASF1, P3H4, SMC1A, SNORD59A, PFKM, SHOC2, AC233992.3, JPX, ZNF579, TVP23B, ENSG00000267280, ZNF835, ITPRID2, NUCLEOLIN,
COX11, RBSN, TMA16, PPM1A, FYTTD1, ZMYND12, TSSC4, AL034428.1, ZNF736, ZNFX1, ARHGAP19-SLIT1, RANBP1, SMARCA4, CLTCL1, SH2B1, RCBTB2, MOB4, PPIL3, OSER1, ENSG00000275294, ENSG00000274430, UBB, CUL5, ZNF714, EAPP,
THAP5, ERCC6L2-AS1, LINC01107, FTO, PPP1R9A, ALDH9A1, RNF19A, NDUFB2, AL691403.2, CRTC3, NME1-NME2, CFL1P1, HEBP1, POLR2H, HDAC4-AS1, HNRNPA3, ZZZ3, AHSA2P, PSMA1, AMFR, MED22, AC127002.2, PIGL, ZNF496, TMEM138,
TRMT2A, DMAP1, ALKBH3, UBE2D2, TBC1D19, MRPL19, DDX6, ITFG2, COQ4, ZNF606, MRPS31, CIZ1, SEPHS1, SYNPR, CERT1, ENSG00000223734, RNA5SP21, WAC, ZNF594-DT, SNAPIN, ENSG00000120709, NR1H2, ENSG00000182257, GPLD1, HERC3,
ATP5F1B, LRSAM1, TARBP2, AP001269.4, COPB2-DT, COPS7B, GVQW3, USP24, PPP4R1, MIR4727, PIGQ, C1QBP, U2SURP, UBAP2L, EIF4G1, ENSG00000259522, RBM14-RBM4, ENSG00000256206, LTAP1, ATP2C1, PRPF39-DT, TSLIG3B, GRPEL2, ISY1-RAB43, MAGI2-AS3,
ANAPC5, ENSG00000267581, WDR83OS, WEE2-AS1, YBEY, RPL37A-DT, NDUFC2, DLL1, VPS37A, ING5, USP40, PSMD5, MNAT1, GOLGA3, LINC01547, IGFL4, ZNF606-AS1, SNAP47, BMS1P4-AGAP5, AC004839.2, HEXIM2, SMARCA5, AC073389.1, MED15, ENSG00000256377,
CD276, GOLGB1, TBC1D8, MPPE1, CCT2, OSER1-DT, UPF1, COG5, SMAD5, TMEM214, MKRN2, AL049796.1, MRPL13, NCK2, AF129075.2, WDR36, MIR3613, RPL29, NT5C3A, MSH6, TRIP4, SENP1, TRMT1, ENSG00000260018, USP37,
CSTPP1, DHX30, SNRPB2, NUDT2, SEC22C, AC067930.1, REXO4, GSK3A, THAP2, TMBIM6, COX17, RFX1, ARMH3, STIP1, RPL23A, WDR24, CCDC187, DNAJB12, CBX1, PARP16, ANKRD40, PPAN, CBLL1, HMGB1, ZNF250,
DNAJB9, ZNF862, RPL9, LYRM9, AAK1, SHARPIN, SUN1, DALRD3, ENSG00000240063, ENSG00000271991, PHF3, CLTA, TTBK2, B4GALT7, ZNF136, TM9SF1, RPL27A, CIAPIN1, ENSG00000237854, ZNF430, MYEF2, NDUFS1, GIPC2, UTP15, ZNF398,
ENSG00000274760, MIR3913-1, STYXL1, TEX14, SEC13, FAM228B, HDGF, DOCK7-DT, AC093249.2, SLC11A2, H2BC26, IFTAP, ARHGAP1, B3GALT9, MBTPS1, EEFSEC, CNPY4, NSA2, ZNF570, TMEM242, MGAT1, MAGOHB, AP004609.3, PIERCE1, CCDC40,
PDCD6IP, SNHG3, ZNF724, AKAP7, MARK1, ENSG00000258311, LRRC40, CNOT7, KNTC1, ENSG00000258384, NOL11, RXYLT1, TCTN1, RIPOR1, ENSG00000227398, FBXW2, ENSG00000229947, SULT6B1, TUFM, ENSG00000271040, PPCDC, ZNF273, SENP6, DHX36, ZNF410,
REEP3, PSTK, MRPL58, TWSG1-DT, FH, NRDE2, CDC27, SLC22A5, RTEL1, LINC01264, MRPL4, EIF5, SLC4A1AP, OTUD7B, BPTF, SOD2, AC138207.4, RBM14, UBE2J2, MT-RNR1, EIF4E2, ANKRD11, SRCAP, LOC101927702, RBM41,
PSMD7-DT, LSM5, THUMPD2, OPA1, YTHDF3, ADAM17, GLB1L, SIL1, MRPL12, SEC22B, AC118553.1, AL592295.4, SLC27A5, HSPA4, ZNF691-DT, XPO4, CUL4A, CDK12, PRKCH, HAT1, FER, TRPM7, CLK3, EWSR1, PUS10,
MARK4, MTARC1, AL353771.1, WDR11, TMEM209, COA8, MTDH, FBXO38, ENSG00000272525, LOC124906712, DRC8, MIR5091, SF3A3, MRPL53, UBE2Q1, SYPL1, SCMH1-DT, ZMYND8, ENSG00000272822, NOP16, COP1, FBXO22, TDP2, HAPSTR1, PCNX4-DT,
MRS2, FN3K, MRPL33, ENSG00000250299, VAMP4, RUSF1, ENSG00000224043, CSE1L-DT, IPO7, PRDM10-DT, ABCC11, BIVM, ZDHHC6, OGFOD3, UBE2C, VWA8, USP30, ZNF213-AS1, ENSG00000064489, ELP2, SLC2A8, TRIM52, BBS1, SNX5, PCGF3,
BCKDK, HECTD1, PPP4R3B-DT, NUDCD3, SPCS2, ZNF3, AC073508.3, BTNL12P, CBLN3, REEP5, ENSG00000255835, SLC7A6, SMNDC1, PTCD3, C8orf33, TMEM250, SS18, MT-TI, LPGAT1, NSMAF, RBAK-RBAKDN, COPB2, DCAF6, RAN, USP42,
CDC26, GTF3C5, PWP1, AL132857.1, POLG2, CDCA7, ENSG00000272410, INTS14, ENSG00000163156, TMEM128, TCTA, SLC25A36, NDUFB3, KANSL2, RNF167, ZKSCAN8, ENSG00000253320, ZNF721, TRAPPC2, RCC1, ENSG00000244879, PUF60, PEX3, MTX2, TUBD1,
BORCS8, TEX38, DPY19L4, COPS4, TTC8, WWTR1, MKLN1-AS, BPNT2, KAT7, NUDT18, PIGV, TOMM20, UBE3A, GLUD1P3, ATP9A, LYPLAL1, GSAP, PSMD7, AC005229.4, B4GALT5, ENSG00000233509, LAS1L, DCAF17, AC015802.4, PHYKPL,
PARK7, RBM28, STK35, C11orf58, STOML2, KPNA1, MARCHF7, ERMARD, CLEC4OP, AL031665.2, ENSG00000277524, TESK1, AC009961.1, THUMPD3-AS1, GOSR1, TMCC1-DT, SEM1, LRRC37A5P, NFATC3, DDX19A-DT, ENSG00000259467, TMEM248, LSG1, UBXN4, GEMIN4,
LOC100507250, AC012557.1, NGDN, NCOR1, MRPL40, TK2, TARS2, THNSL2, BCL2L2-PABPN1, EIF4E3, KANSL1, INO80B, GGPS1, PRANCR, GEMIN7, NNT, SETD5, RLF, RFXANK, ARHGAP21, RPL22L1, ZGPAT, CSTF2T, RIOK2, ARF3,
GPD2, BOD1L1, ITFG2-AS1, METTL8, POLK, RPP38, ANKRA2, AL133551.1, AC130343.2, PBLD, DPH7, OFD1, WDR26, NHLRC2, ENSG00000261423, BRCA2, MIR5696, ENSG00000231770, PYCR2, GFUS, ZNF785, SF3A2, TMEM69, THAP3, SPG11,
PSCA, DCUN1D1, NT5DC1, IGHMBP2, ABCB8, ENSG00000279539, PPP1R35-AS1, ARIH1, ZNF292, RNF149, ZBTB45, GNPTG, COX16, TPM4, NDUFV2, PDE6D, COQ5, ZFAND5, SLC24A1, CHCHD2, CCDC117, TCF12, BMS1P4, CPEB3, ZNF565,
ENSG00000197536, COPZ1, UQCC6, SNRPA1, MRPL50, IQCB1, TMED8, LINC03052, ENSG00000267334, ZKSCAN2-DT, EEF1D, KLC2, ZNF280D, MIR3936HG, RNF139-DT, TMEM109, BCL2L2, DENND6B, ZNF143-AS1, ZNF460-AS1, SRRM2-AS1, DSTYK, RAB30-DT, ENSG00000246560, ENSG00000124224,
DPP3, SRRM1, LINC00667, SAR1B, ZDHHC4, EPM2A-DT, MPLKIP, MIR762HG, AKAP9, MT-TM, MRPL57, KRT8P12, SLC25A25, SCAF1, ZBTB25, SZRD1, RNU6-92P, SEPTIN7P2, GPN2, NDUFAF3, RNF103, CCDC47, MKRN3, TMEM198, TENT2,
FAIM, PPP4R3B, THOC7, ENSG00000273341, SLC33A1, MATCAP2, AP1S1, MARCHF6, GGA2, ITGA7, RNF34, FMO5, MRPS16, ENSG00000255568, NOSIP, TPI1P2, EFHB, PFDN6, KIF2A, ENSG00000256825, TBL2, USP34-DT, SNORD60, SPAG8, ZNF189,
RAD52, CHRAC1, ASNSD1, KYAT1, GFM2, ZNF143, BCAR3, ENSG00000252211, PTPN4, NSD3, RNU7-27P, MT-ND2, RPS11, RPL12, PEG10, ZNF195, ENSG00000246263, MCMBP, AC078846.1, RWDD1, COQ9, COA3, TAS1R1, ZNF146, ENSG00000248092,
RBIS, ANKRD23, ENSG00000261485, RPL32, LINC01970, EIF2B4, ARHGEF12, CPNE1, LYSET, PSMF1, SLC25A3, RAB7A, WDR46, ZNF581, TOP3B, ZFP64, SNORA14B, MORN4, H2AX, MIR199B, NT5C, JTB, WDR83, SLC39A6, SMG7,
VPS51, DTD1, USP8, KLC1, EIF2D, HNRNPH1, CHCHD3, ARID4B, MIR4492, ZNF695, E2F4, DNM1, R3HDM2-DT, DNPEP-AS1, TSPAN31, RAB18, Y_RNA, TRAM2, ENSG00000276087, BRD9, TM9SF3, FAM174A-DT, FAM120B, BANP, RNF187,
UPRT, NSMCE4A, SH3YL1, PDCL3, OTUB1, CDK4, PTRHD1, AL391069.3, ZNF876P, FKBP10, ISY1, LAPTM4A, MPHOSPH10, ZMPSTE24, SMARCD2, FZD6, ENSG00000188002, UBE2D3, DUSP28, ALDH1A3-AS1, PSMD14-DT, KDM5C, ENSG00000279799, ZNF337, ZNF354B,
ENSG00000224358, MAML1, RWDD3-DT, LIG4, VRK2, ENSG00000282381, CDC25A, RGS5, COG4, POR, JMJD4, AC008608.2, ATP5ME, GALK2, RNF135, WDR45B, AL645941.1, TMCC1, STXBP4, BTBD10, NOL8, KIAA1191, PABPN1, LOC127814295, NUBP1,
ENSG00000273270, ATIC, DLD, ENSG00000255326, ZNF92, NUF2, NUP42, RNF141, NOA1, BANF1, AKAP1, MSL2, ZNF446, MVK, ZNF302, ZFC3H1, HDHD5, LOC105369147, PRELID3B, MDM4, TMEM18, MAP3K10, PRCC, YPEL1, ENSG00000271200,
SMG5, NRBP1, VCP, NT5M, SLX9, NOXA1, ENSG00000233825, ENSG00000258790, FRS2, PSMG3, ZBED11, ENSG00000260081, MTERF4, BBIP1, MARK2, GPR27, NGRN, PRDM15, ZNF879, PNPLA8, PHF5A, ZFP30, MRPL16, RNF4, LOC107984643,
AL109945.1, ZFAND2A, GNAS, ENSG00000283332, DUS4L, HSPH1, ENSG00000269961, SNX19, ATP9B, WDR73, ZNF805, LRRC27, PIH1D1, ENSG00000280440, SNRPG, SEPTIN2, MRPL30, LYRM1, DBH, INTS12, KCTD5, TSPAN10, AL139099.4, METTL16, NUP214,
TMEM79, MADCAM1, TOM1, RPL7A, AFF4, ENSG00000274934, UBA5, PCBD2, SLC37A1, PPCS, CEBPG, KCNJ2, ZER1, ZNF10, VPS36, SEPTIN7-DT, RO60, METTL15, RIC8B, CANX, LAMP1, TARDBP, TTC4, ALG3, LOC124904154,
PARD3B, RRP15, MRPS31P5, PHF8, RN7SKP175, WDR43, RPS5, ENSG00000259066, ENSG00000227540, OSCP1, SPATA17, SWT1, DDX55, MRPL39, TBP, PRRG2, ENSG00000272523, OSBPL11, TAF6, ZNF569, POLG, MRPL48, DPY19L3, AURKAIP1, RPS6KB1,
FOXM1, ATP13A4, RMP24, HSPA9, DRG2, ACYP2, CDC16, AXIN2, WDFY2, COMMD10, HYCC2, ARMC10, NFKBIZ, ACP1, POLG-DT, GTF2IRD1P1, HMGN1, MIR3154, ENSG00000281010, ENSG00000260742, DNAJC2, ZNF362, IFT57, CFAP210, NR1H3,
KBTBD2, RPS7, RBM17, ENSG00000279691, ZNF774, GART, ANKMY1, WDR11-DT, SNX27, GRSF1, PCID2, ZNF615, SNX10-AS1, AGPAT3, ILF2, NSFL1C, PSMA3, NOL12, COG1, RTTN, RWDD3, TMED4, RPL17, HSPE1, DCP1A,
ARHGEF11, PSMD14, FAM227B, AF213884.3, YPEL5, MUL1, ABHD13, ITGB3BP, GABPB1, KLHL9, MRPL21, PFN4, LINC02875, QRICH1, FAM117A, USP54, LSM3, DDX19A, ZNF669, MTCO1P14, PTPMT1, CNBP, NCOA5, LYPLAL1-DT, SH2D6,
XPC, TXNDC9, RINT1, INTS2, ZBTB38, TNPO3, COPB1, TINF2, NINJ2-AS1, ENSG00000249085, MAP4K5, COL6A4P1, DRG1, ENSG00000229388, TSEN2, HERPUD2, SLC35A3, CELF1, KDELR1, RAP1GDS1, STX16-NPEPL1, ARHGAP19, MRPL24, RFWD3, AL118558.3,
NKTR, SRSF10, HOXA4, DUSP16, ENSG00000255145, LSM14A, ETFA, CYP51A1, ECPAS, CCDC59, PCNX4, SURF4, EIF3F, TATDN3, ATPAF1, POU3F2, POLD2, RUVBL1, CCZ1P1, NAE1, EPC1-AS1, NSD1, SGCE, RBBP4, ZBED3,
AL592166.1, TRA2B, ENSG00000215838, METTL25, BCL2L1, RIBC1, LIMA1, PPP1R35, PHB2, ZBTB26, ENSG00000280233, SEPTIN7P13, CLPX, QSER1, SNX24, ZNF346, ATP5PF, AC008443.3, SNX8, MIR7155, BRWD1, PSMC6, ENSG00000254732, ZNF628, ZC3HC1,
AC023509.3, KDM4C, TXN2, NCOA7, LRRK1, ATXN7, MTBP, HSP90B1, TRMT61B, AL080276.2, NAA15, DHX9, DTWD1, MAU2, RPL3, HSD17B12, CROCCP2, TAPT1-AS1, ZNF580, ZNF207, NSL1, STK16, ASXL1, TBC1D2, TXNL4A,
DNAJC25-GNG10, LGALS3BP, CHD8, ARHGDIA, MCM4, MIDEAS-AS1, RANBP17, NUP133, MPC2, PEX2, SMG7-AS1, ENSG00000223635, CAT, ORC5, ENSG00000272556, RHBDD3, TSN, MBIP, TCAF1, BAZ1A-AS1, EAF2, IFT38, SUGP1, ACOT13, RPS27,
ANKRD46, RPLP2, CNTD1, TSR1, ZNF518A, SMG6, FZD1, HNRNPUL1, ATP6V1G1, CYB561A3, BUD23, SLC35B3, TAF7, UNC50, ANKFY1, BRD2, ANKRD13D, YIPF4, MLH1, TACO1, PCLAF, ZAR1L, TUBGCP5, HEXD, HLCS,
MRPL1, EPS8, PSMA7, SLC44A1, ANKRD39, ZNF337-AS1, SELENOH, ZNF205, ADO, CTBP1-DT, ARID1B, SNRPD1, AC120498.9, MAK16, MON1A, NFKB1, MOAP1, TMEM9, TMCO1, DGCR8, AC027682.6, LINC03143, PHOSPHO2, CBLL1-AS1, NOL9,
ZC3H3, SNRNP27, RB1CC1, BCAP29, SPPL2A, AVL9, SREK1IP1, ALG10B, CFAP70, VWA8-AS1, PRORP, RCN2, ENTPD1-AS1, CDC73, EIF1AD, DIS3L-AS1, IPPK, DELE1, ZNF319, MAGI2, TFPT, ENSG00000241990, FBXO21, HDAC8, STEAP2,
C1orf122, AL160313.1, SNORD43, AL137856.1, PANK4, MCEE, TSEN15, TGFBRAP1, FXN, CDK13, ENSG00000236021, ERGIC2, DDX19B, IRAG1-AS1, FASTK, ZFX, ERBIN, ZNF689, ATRAID, AKT1S1, FRA10AC1, TATDN2, CDK2AP1, YTHDF2, GOLGA1,
ATL1, HMGCS1, TBC1D17, C1orf53, AC002094.4, BCL9, PHLDA3, GPR137, EIF5B, NBPF1, MAN2C1, PTOV1-AS1, PINK1, PEMT, ZFR, C10orf88, ENSG00000251396, PDXK, RPL21P122, NCOA4, COA5, SNORD46, LOC105372705, TMTC3, STKLD1,
C17orf67, PSPH, C19orf12, RAD17, BOD1, AL049597.2, G2E3, FAM120AOS, PSMD2, RMDN1, ENSG00000255517, DNMT3A, SEC24B, SMURF2, ZNF652-AS1, POLR2B, KCTD3, AL590787.1, JTB-DT, DICER1-AS1, ENSG00000105793, TMEM203, ENSG00000276185, MIA2, EXOC8,
TRAM2-AS1, ZNF506, RNF10, GCH1, PREPL, CPSF7, SNRPA1-DT, MDH2, VHL, MRPL27, PRPF4, PYURF, CAMKMT, AL157813.1, ZNF460, ENSG00000235354, GPBP1L1, NRDC, EIF3B, ENSG00000276784, MTMR9, NAIF1, TMEM165, CNOT4, ZNF14,
MGRN1, TMEM109-DT, FBXO11, DPY19L2P3, BZW1, SLC2A4RG, DNAJC25, ARPP19, SPRTN, TARS3, SOS1, RPS6, PTOV1, DENND1B, RNA5SP134, FOXK2, RPS23, PIGP, DHRS7, NOL4, TLK2, USB1, USF1, C2orf42, SEMA4C,
PHRF1, DCLRE1A, ANLN, LOC124904695, MTIF2, TOR1AIP1, CCDC88B, NPLOC4, RPL14, MRPS22, CCDC97, HDAC4, LANCL1, PRDX1, NKAPD1, SAE1, CERS2, SDHC, SNRNP70, ESF1, PRPF31, ZNF407, EMG1-1, ENSG00000263212, ZNF770,
RPL6, ZNF790, BRF2, COMMD2, PTPN11, PTER, UBA2, RPL37A, ERP44, FASTKD4, PDE4A, TSR3, TMEM43, BMS1, DHX33, TEFM, ENSG00000266865, USP1, NDUFC1, SDHAF3, COA6-AS1, NUP54, C9orf163, ZNF213, SNHG16,
C12orf76, LTBR, YLPM1, RBBP5, RC3H1-DT, ZZEF1, CNIH3, ARFGEF2, UBQLN2, TTC3, SS18L1, MRPL44, EXOSC3, IPO4, MAPKAPK5-AS1, MIGA1, KLHDC2, MT-TP, ENSG00000259943, AC120024.1, CCT6A, SMIM26, ENSG00000279140, LRP4-AS1, EDF1,
SETD2, LPGAT1-AS1, ENSG00000267475, TRUB2, DLAT, HMGXB3, ARIH2, ZNF678, XRN1, CCDC112, STEAP2-AS1, AC015726.2, NUP107, FBXL5, ENSG00000275674, CREBZF, HDHD5-AS1, ENSG00000272869, ACP2, YJU2, MITD1, ENSG00000235159, FAM133B, EXD2, CCNL1,
BRF1, IQGAP3, DTWD2, SRP19, CARS2, CHFR, CENPP, ENSG00000269054, HSPE1-MOB4, NAA60, RRM2B, PDCD2, USP22, SPIDR, ENSG00000258325, CCDC57, CCDC149, RPP38-DT, EFCAB7, GTPBP3, DBIL5P, TGOLN2, CDKN2AIP, ATP6V1E2, SRD5A3-AS1,
SEPTIN7, SNORD12C, LUC7L3, RELL2, LTV1, NAA35, HDAC3, STX18, HDLBP, ECE2, NANP, BAD, TSLIG1, MAP2K2, TP53TG1, TUT1, AP001062.2, AC073957.1, KIAA0586, UBE2I, MBOAT2, ENSG00000250938, CGGBP1, PPP4R3A, PI4KB,
DRC4, IPO5, CIBAR1-DT, TSSK3, CASD1, OLA1, SNORD55, SUPT16H, PAXIP1, ENSG00000273154, FBXO31, SDHAF2, MANEAL, CACYBP, FBXO42, ZFAND2A-DT, FDPS, TRIP13, ENSG00000242337, DDX21, TUG1, POLD3, C10orf143, ENSG00000260657, FAM120A,
ERV3-1, CRPPA, DNAJB4, TUBGCP3, RUBCN, AL162171.1, TAF12, C3orf38, RPL21, EXD3, SON, SF3B6, SNORA24B, LINC00552, RETSAT, DNAJC27-AS1, ZNF12, USP14, RHNO1, MAPK14, DCAKD, SMU1, IMPACT, LRRC8A, MGME1,
ENSG00000279901, ENSG00000197912, BAG5, TRMU, RHOQ, AQR, INTS5, PLEKHM3, UBE3C, NAPEPLD, USPL1, MRE11, ENSG00000230530, AGFG1, ENSG00000271784, ITSN1, DNAJC27, RPL37, ABCA11P, ENSG00000278952, ZFAS1, JRK, ENSG00000258957, LARP1B, XRRA1,
FAM3A, RPS19, NKAP, ENSG00000279613, SRSF11, ESD, ZNF561, ZC3H4, AC132872.1, VDAC2, BLOC1S1, TEDC1, HEMK2, ZNF24, ZCCHC8, FAM76A, DNPEP, ENSG00000270976, DIS3L, LOC124904048, RNA5SP283, SELENOS, ZNF786, SF3B3, CROT,
TAF4, TBC1D16, SSBP1, SAMD15, ENSG00000224157, RBKS, TAF9, MDH1B, ADAT2, VMA22, RBM25, CDK5, ACSL3, LINC01852, HAND2-AS1, ENSG00000256591, AMOTL2, PAIP1, SLC30A5, RPTOR, RBM39, RBM33-DT, ACTG1, RRM2, STX18-AS1,
TRAF7, RAD51C, ZNF605, MLST8, SUPT7L, AC012313.9, SEC61G, MRPL55, PAN3, SMARCE1, NMNAT1, DECR1, UBE2Z, DMTN, ZNF165, ZNF180, RN7SL1, ATP1A1-AS1, CRTC2, ERI2, VPS35, ENSG00000280161, LINC03065, CHPF, NDUFAF1,
SLC5A6, DDX59, KHNYN, DCUN1D3, PIGG, CTBP1, LOC100289230, AZIN1, ZXDC, FBXL13, SPACA9, GTF3C3, RAD23B, TMEM41A, HTR7P1, ENSG00000230124, ADAP2, CDK5RAP1, KIAA1549, PIH1D2, NCBP3, CWC27, SOX6, DNM1L, C17orf75,
RC3H2, GPD1L, ELMOD3, LZIC, FREM1, ACAD11, PMS2P3, U2SURP-AS1, MRPS15, ENSG00000272888, SGO2, RNF103-CHMP3, AC078802.1, AC008572.1, EEF1B2, AP3S2, AC013394.1, DCAF8, SRRT, NMT1, LTO1, ATP5MC2, PSMC2, CIBAR1, AGK,
ENSG00000227946, ZBED3-AS1, EMC4, ZBTB4, ENSG00000269590, GALNT7-DT, AC087623.2, PUM2, PROX1, CCNJ, RPL17-C18orf32, ARFRP1, SNTB2, KRR1, ENSG00000100101, ANKAR, AC100835.1, ENOX2, SNORD42B, COQ8A, SNORD58B, ZSCAN25, MTA3, CDCA3, RSRC1,
URGCP, ACSF3, LIAS, LOC100506235, SLC25A51, AL158211.3, RNF139, IQSEC1, ENSG00000283515, TTC32, ZKSCAN2, SFSWAP, FAM217B, UTP3, TAPT1, ZNF767P, ZNF174, NDUFS7, MRPS2, LIPT2, MAN1A2, ABR, HUS1, SSU72, SMARCAL1,
ZNF408, ARID5B, NIPAL2, MT-TF, IMP4, AL138831.2, ZNF544, CEP162, USP47, ZNF260, HEMK1, ERCC6L2, DVL3, AC098850.2, NCSTN, NDUFC2-KCTD14, ENSG00000256500, LOC124903667, MTOR, KCTD18, TNRC18, AC092295.1, PCNP, ARHGEF7, PEX13,
ZNF276, USP7, H6PD, ZC3H14, AC009403.2, CNBD2, SLTM, EMG1, TMEM62, DENR, VTI1A, TIMM9, REXO5, MCM3AP, ENSG00000225264, KNSTRN, UIMC1, INO80B-WBP1, ENSG00000262660, SCLY, CCAR2, AC024575.1, CRTAP, ENSG00000279329, ENSG00000279306,
EEF1A1, WDR31, SLC25A11, ABTB1, H3-3B, GSTA4, VPS9D1, ATG2A, ENSG00000269859, LOC101927557, GSTCD, MTR, LIPT2-AS1, TIGD1, CA13, PRKAR1A, ACO2, BZW1-AS1, ENSG00000255508, WWP2, NIPSNAP2, ZNF32, PSMD3, RHOB, PCM1,
ZSCAN32, MELTF-AS1, TMEM64, PIP4P2, VPS72, ARL2BP, DTNB, PPIG, RAB30, RBAK, MAPKAPK5, SDE2, SNORD1C, PSIP1, AL353708.3, SLC35D1, DARS1-AS1, TFAM, ENSG00000262879, DBR1, PPOX
